# CDC42BPG (CDC42 binding protein kinase gamma)

Organism: Homo sapiens
Source: KEA3, GTEx.coexp library
Content: genes co-expressed with the kinase across GTEx samples

Co-expressed genes (300):
SDR42E1, C19orf33, VAV3, POU2F3, CDCP1, ACVR1B, LGALSL, IL20RB, SERPINA12, ESRP1, SSH3, EPHB3, KCNK7, PERP, NECTIN4, HS3ST6, LINC01805, ATP6V1C2, PLEKHN1, ARHGEF5, CPA4, AADACL2, PGAP2, DSC1, C6orf132,
GRHL1, STARD5, ZNF750, SGPL1, CLDN1, KLK11, LY6D, ARHGEF35, MIR205HG, FERMT1, VPS36, WNT7B, DAPL1, ANO9, CLEC2A, VANGL2, SH2D3A, LGALS7, OVOL2, TCHP, RDH12, CENPP, TTC39B, CBLC, KLF5,
COL7A1, SLURP1, REEP4, GPR87, SDR16C5, JUP, NIPAL1, AHNAK2, OSBPL2, SFN, GATA3, CD1A, CAPNS2, TMPRSS13, FOXN1, RNF39, LYPD6B, ESRP2, SP6, BPIFC, RPS6KB2, LRIT2, MAPK13, TACSTD2, WFDC5,
ZNF57, MAML3, TGM5, NIPAL4, IL18, CAPN1, ACER1, PGLYRP4, DEGS2, SELENOI, BAIAP2, TOP6BL, LIPM, ADGRF4, SACK1H, ALOXE3, KDF1, IFFO2, CWH43, CDHR1, EPN3, GJB3, GRB7, KLK8, PLA2G3,
RAB25, CHD8, TMEM45A, IL36R, MPZL3, ADGRF2P, LAD1, SACK1G, WNT4, STAP2, PGLYRP3, KRT80, XKRX, IL20RA, HMGCR, KLF4, CXADR, JMJD7, GJB5, RAB38, KRTDAP, IL36RN, GRHL3, LTB4R2, DOK4,
MLIP-IT1, CTNNBIP1, SULT2B1, C2CD4D, TLCD3A, KRT5, EXPH5, POF1B, LYPD3, GTF3C1, SACK1B, IGSF3, TP63, MINK1, ALS2CL, RASSF7, PLA2G4E, RHOV, CRB3, KLC3, IFNLR1, CASP14, RIN1, HPS4, NECTIN1,
HOPX, SLC39A2, SCRIB, DMKN, CAMSAP3, LTB4R, CARD14, TFAP2C, CLTB, RELCH, PHLDB3, PLA2G4F, IRF6, PPP1R13L, PROM2, RNF43, ABCA12, IL17RE, TMEM134, PRRG2, ANKRD35, NHSL3, GGT6, SEMA3F, ELMO3,
PKP1, C1orf116, LY6G6C, PTPRF, BNIPL, IPPK, TMEM79, C3orf52, ARHGEF19, DEGS1, ZNF440, TP53AIP1, DSG1, SBSN, TINCR, EPS8L1, ACVR2A, PTK6, NIPAL2, TNK1, EDDM13, SACK1C, TNS4, SDR9C7, CCDC120,
CHMP4C, SGPP2, SPINT1, TMEM254, NXPH4, ZDHHC13, CELSR1, HR, AP1M2, RAPGEFL1, KLK5, IRX4, RCC2, LIPK, TFAP2A, FAM110A, NCCRP1, SYT8, MARK2, RHBDL2, CDS1, KRT1, ALDH3B2, GLTP, RARG,
STK24, LINC00511, EPHA1, EFNA3, TMEM184A, TECR, MREG, PKP3, MAL2, GPRIN2, GSDMC, ELL3, TET3, EVPL, TUFT1, RASSF10, ELOVL4, DSP, DSC3, GRHL2, HNRNPA1P33, GAN, BICD2, ZBTB7B, SERPINB5,
PLA2G4B, LINC02560, LINC00640, PLCH2, KRT10, SPINT1-AS1, MYO5B, SCEL, LARGE2, IQANK1, MYCL, RDH13, CDH1, CASZ1, ZNF273, UNC93A, ZBTB7C, HES2, SPPL3, ULK3, SPTSSB, DLK2, TP73, KRT14, SOX15,
RAB40C, EFNA4, SACK1F, RNF227, CTNND1, DGKA, RAB27B, SYTL1, PARD6G, PLEKHG5, COL17A1, SDC1, CYP4F22, THEM5, NKPD1, FBXO27, MST1R, KLK7, CERS3, TRIM29, ETV3, EPHX3, GJB4, RTL10, INAVA
